Organism: Homo sapiens
Source: Harmonizome dataset HMDB Metabolites of Enzymes
Set type: metabolite
Association: protein-metabolite associations by manual literature curation
Measurement: association by literature curation

Genes (34):
APOA1 CPT2 DGAT2 LIPE MTTP PLB1 LPL P4HB MOGAT1 CPT1A PNPLA3 APOB DGAT1 APOA4 LIPF PNLIP CEL PNPLA4 APOE MOGAT3 CD36 CETP LIPC PNLIPRP1 CPT1B
LIPG PNLIPRP2 MOGAT2 APOA5 SLC27A1 LIPA MGLL APOC3 CES1

Gene set: TG(20:0/20:2n6/24:0)
Link: http://www.hmdb.ca/metabolites/HMDB45921
